Transcription factor: NR1H4 (nuclear receptor subfamily 1 group H member 4)
Species: Homo sapiens
Database: ChEA3 tissue library, muscle
Content: genes co-expressed with the factor in samples of this tissue

Co-expressed genes (300):
BMP10, RP11-575G13.3, UNC13A, RP11-21I4.3, ZSWIM5P3, RP11-642E20.5, RAB3C, ANO4, OR8G5, ITGA1, KLHL4, JPH4, IL13RA1, GPR158, PTPRT, ADAMTS16, OR8A1, OR8Q1P, KLHDC8A, PCDHGB4, FFAR3, CNTN4, DPP10, CTSV, SLC17A8,
RAB33A, SERPINA4, GPC3, STMN2, MEPE, COLEC10, INTS6P1, CRABP2, CCDC3, COLEC11, MOG, GAPDHP48, GRIA4, KCNK6, S1PR5, GDF7, ROBO2, CALB2, CRISPLD1, COL4A5, AQP10, LRRN2, GC, PCDHA10, SPINT2,
CRYGC, GALC, TNR, SULF2, MYH10, ANOS1, LCN1, SCG2, TRIM67, C7, ADAMTSL2, AMBP, DPYSL3, ANGPTL6, CFI, OR10G4, EDNRA, NIPA2P1, COL4A6, MMP23A, ITGAV, NPY, GABRA2, TMEM179, RP1-161N10.1,
CNTN6, PAGE2B, SLC35D3, HCRT, RP11-350D17.3, NRG3, PTH2, KCNIP1, RP11-392L5.2, GRIA3, AL049829.1, DLK1, PCDHA2, GXYLT1, SEZ6L2, SLC8A2, PIEZO2, PCDHGB6, RP11-420L9.2, TMSB15B, MMP24, SLC28A3, AMMECR1, ADRA1B, METTL24,
KLK6, CFAP90, S100A8, GNG8, ITIH2, PCDHB5, APP, LEFTY2, PGLYRP4, DPY19L3, GRIPAP1, PCYT1B, LGI2, SLC12A5, SLC6A4, HPCAL4, RNASEH1P1, GHRH, LAMC3, OCRL, VSNL1, PCDHA11, COL5A1, ASTN1, GLIPR2,
ADGRA2, PGAP1, GPC6, OR10D5P, FRAS1, SCAMP5, PCDHB10, ADGRG6, CLUL1, SMARCA1, ACSM1, MAGEA4, CSPG5, C1QTNF6, KIAA0319, NYNRIN, RP11-359E7.3, CLEC3A, H2BW2, UNC5C, EPHB2, SNCAIP, ITM2C, TSPAN6, NPNT,
RP11-642E20.2, VASH1, SNAP25, LIPH, FBXL7, NEFH, PBX3, MFAP2, PPIC, MED15P8, CTB-102L5.4, FZD1, NPTXR, VSIG10L, RP11-722G7.1, ITGA9, OR8B9P, OR6T1, ATP6AP2, MMP16, SYCE1L, PPP1R2P4, SYTL5, ACSM3, REG3G,
BMP1, HS6ST3, SERPINA7, SNCA, P3H4, ARSD, SORCS1, IGLON5, GGTLC3, OLR1, COL4A2, PCYOX1L, ITGA4, TRPC5, STK26, PLD3, PCDHGA10, RP11-468N14.6, TMEM132E, TUSC3, OR11N1P, FBLL1, CRTAC1, TMEM141, FRZB,
COL3A1, RP11-642E20.3, SLC9A6, CPB2, FAM163B, C3orf52, CERKL, GRIK2, UPK1B, HMGCLL1, XRCC4, COL4A1, HMGN5, ITGA8, CPA4, ARMH4, PTPRZ1, GUCA1A, MTND4P9, AVPR1B, MEIS3, GGTLC2, SLC6A2, LHFPL1, OR7E161P,
TSPAN13, LRRC3, GRIN2D, PTGFRN, RP1-34B20.19, CHSY3, CTD-2005D20.1, RP11-344E13.1, GOT1L1, TMEM178A, GABRB1, CRB3P1, EBF4, GPX5, PODXL2, PKIB, KIF21B, MTND6P21, SERPINA1, OR10G8, BEX4, PACS1, GRID1, KIRREL1, CDKN2B,
OR5J2, ATP8A2, SUCNR1, NLRP2, BCRP3, PANX3, FGL1, ITGB3, CRACD, RFTN1, RP11-728D14.6, GUCY1A1, ODAM, PCDHAC2, SUSD1, IGSF3, LL0XNC01-240C2.1, RTL8B, PDYN, RP11-468N14.7, CPE, GGTLC5P, LRCH2, RP11-378N18.1, SLC17A1,
NTRK1, AL034550.1, APOOP4, MIR1915HG, C8B, SLC16A12, FREM1, RAB7B, CCN4, ARL2BPP1, DMRTC1B, SORCS3, MYEF2, SOX3, CNTN5, OR10G7, AACSP1, KCNQ3, KRT8, TMEM200C, CYP4A22, F2R, OR5BM1P, EBI3, WASF1
